Organism: Homo sapiens
Source: ChEA3 tissue library, heart
Content: genes co-expressed with the factor in samples of this tissue

Co-expressed genes (300):
KIF1C, MYH14, IPO13, ITGA7, OGDH, MFN2, MINDY1, ARHGEF10L, SPTBN4, ARHGEF37, ANXA11, FXR2, PDK2, SYNPO, CBX7, ACO2, PACSIN3, LYNX1, NDRG4, GUCD1, SIRT2, CCDC9B, MAP3K3, HOOK2, TRIM54,
ITPK1, GMPR, PARVB, RILPL1, SPRYD3, FBXO31, ACADVL, PPP1R12C, MARCHF2, WFS1, STYXL2, COQ8A, NFE2L1, NFIC, RPL3L, UBE2D4, GALNT18, TCAP, DNAJA3, FBXW5, ATP1A2, CLUH, SEPTIN4, AIFM2, ADAMTSL5,
DLST, SRL, BCL7B, TWF2, KCNAB2, CES2, SLC27A1, PPP1R3F, MEF2D, SYNDIG1, CRAT, PNPLA2, DUSP3, THRA, ECSIT, SLC25A42, SLC4A3, LDHD, HSPA12B, ACSS1, HCN2, POMGNT1, IP6K3, MOCS1, YBX3,
ACADS, CCDC69, HSPB8, ARMH3, CKMT2, ILRUN, CLTB, TINAGL1, ME3, TMEM120A, NR1H2, INPP5K, UBE2QL1, MFGE8, FBXW4, MUL1, ARHGAP27, FHL1, CAND2, MYOM2, MOB3C, PLPP7, SGCG, ALAS1, SLC25A4,
TMEM143, CHKB-CPT1B, AMIGO1, RIN3, CPT1B, BCL2L2, HHATL, MAPKAPK3, SDHA, GALNT17, C3orf18, SYNPO2L, CDK18, NFS1, NUDT16, AKAP1, KANK2, DMPK, IRX6, ASAH1, ESRRA, GSN, SLC12A7, CKM, CUEDC1,
SLC6A8, CFAP61, DRC4, COX10, TACO1, RORC, ACSS2, SEMA3G, FAM50B, HDAC11, SLC26A9, RILP, SLC2A4, TNIP1, PPP1R13L, ARAF, BABAM2, PGM5, P2RY2, DDO, MAFK, ADI1, MTFR1L, VSIR, SRPK3,
TMEM127, MAOB, TPCN1, GATB, SCN5A, ACOX2, KLHL38, SH3RF3, SGCA, PLA2G4C, TLE5, PERM1, MAPKAPK2, ECH1, HOGA1, ANKH, AGFG2, SHISA4, TOM1L2, SETD3, TNS2, MLX, TNFSF12, TACC2, FOXO4,
SCN1B, TOMM40L, EEF1A2, ADPRHL1, SEMA6C, RAB6B, GPT, CMC4, TNS1, RASSF4, SUN2, TNNI3, RAD23A, PCYT1A, BCL2L13, MAP4, MRAS, LPIN3, DGLUCY, SLC15A3, LMOD2, TMEM109, USHBP1, KLHL34, PNPLA7,
CRYAB, MAP3K6, TOM1, PRKN, TYRP1, MAF1, RCAN2, UBL4A, PLPP1, SPG7, HAX1, SDHB, CAMK2B, TRAK1, ST3GAL4, DUSP26, URGCP, ABLIM3, TAPBPL, ART3, PSMD8, HEYL, TRIP10, ADSS1, ADPRH,
TBC1D8, CYC1, ASB10, GALNT16, HPCAL1, CYSTM1, NOP9, FITM2, ULK3, MYBPC3, RGS6, ETFB, GYPC, POU6F1, CTSD, MFSD6, HADHB, KLF15, HSPB6, ATPAF1, SLC25A12, CSDC2, PLEKHF1, CYB5R1, PKIG,
DUSP13B, LRPAP1, MACROD1, ITGB4, ADRB1, ABR, DBNDD2, C10orf71, PXDNL, PEBP4, CCDC107, KLHL30, STOML1, MYL12A, SLC49A3, PIGT, APOL3, AQP7, NINJ1, MPP1, RDH13, DYNC1I1, RNASE1, S100A1, PNPO,
EPN2, MAP3K14, FABP3, LGALS3BP, NDUFB10, GYS1, ANKRD9, PYCR2, THNSL2, RSAD1, PROB1, ASB8, CCDC159, FEM1A, SERPINB6, LRRC20, CENPB, MRPS18B, BSG, GAB3, WI2-1896O14.1, DYNLL2, MYPN, TTC38, CLCN4

Transcription factor: ZBTB47 (zinc finger and BTB domain containing 47)
